# autosomal recessive limb-girdle muscular dystrophy type 2F

Organism: Homo sapiens
Source: Rat Genome Database disease ontology annotations
Evidence codes: EXP inferred from experiment; IAGP association of genotype and phenotype; ISS sequence or structural similarity

An autosomal recessive limb-girdle muscular dystrophy that has material basis in mutation in the sarcoglycan-delta gene (SGCD).

Genes annotated directly (1):
- SGCD (sarcoglycan delta): EXP from CTD PMID:20675662; IAGP from ClinVar; IAGP from OMIM; 12 more

Identifier: DOID:0110280
Synonyms: autosomal recessive limb-girdle muscular dystrophy 6; DELTA-SARCOGLYCANOPATHY; LGMD2F; LGMDR6; limb-girdle muscular dystrophy 2F; limb-girdle muscular dystrophy due to delta-sarcoglycan deficiency
Parent terms: is a autosomal recessive limb-girdle muscular dystrophy
